Gene set: Cancer Stem cell:Brain
Species: Homo sapiens
Database: Enrichr library CellMarker Augmented 2021
Set type: marker genes of a cell type
Resource: http://biocc.hrbmu.edu.cn/CellMarker/

Genes (30):
ALDH1A1, ASCL1, BMI1, BOC, CADM1, CCND2, CD24, CD44, CHD7, CLCC1, CTNNB1, EGFR, FUT4, HMOX1, HOXD9, MSI1, NANOG, NES, NFIB, NGFR, POU5F1, PROM1, SCAMP3, SLC16A1, SLC2A3,
SOX11, SOX2, SOX4, TCF4, THY1
